Organism: Candida parapsilosis CDC317
Source: Gene Ontology annotations
Aspect: molecular function
Evidence codes: IEA electronic annotation

Genes annotated directly (1):
- AMS1 (alpha-mannosidase): enables, IEA

GO term: mannosyl-oligosaccharide 1,2-alpha-mannosidase activity
Catalysis of the hydrolysis of the terminal (1->2)-linked alpha-D-mannose residues in an oligo-mannose oligosaccharide.
Identifier: GO:0004571
Parent terms: is a mannosyl-oligosaccharide mannosidase activity
